NOP2 (Saccharomyces cerevisiae): relations recorded in curated interaction databases

NOP2 interacts with ARG1 (IntAct) [PMID 16429126]; BMS1 (IntAct/BioGRID) [PMID 11805826, 16429126]; CCT7 (IntAct) [PMID 11805837]; DSN1 (BioGRID) [PMID 21107429]; GAR1 (IntAct/BioGRID) [PMID 11805837]; HAS1 (IntAct/BioGRID) [PMID 11805826, 16429126, 16554755]; LSG1 (IntAct) [PMID 16429126]; MDN1 (IntAct) [PMID 16429126]; MRT4 (IntAct/BioGRID) [PMID 11805826, 16429126, 19789271, 19797079]; MUS81 (IntAct/BioGRID) [PMID 11805837]; NBP1 (IntAct/BioGRID) [PMID 21785410]; NIP7 (IntAct/BioGRID) [PMID 11805826, 11805837, 16429126, 16554755, 22735702]; NMD3 (IntAct/BioGRID) [PMID 11805837, 16429126]; NOB1 (IntAct) [PMID 16554755]; NOC4 (BioGRID) [PMID 29361028]; NOP53 (BioGRID) [PMID 15686447]; NOP56 (IntAct/BioGRID) [PMID 11805837, 16554755]; NOP58 (BioGRID) [PMID 21558325]; NSA2 (IntAct/BioGRID) [PMID 11805837, 16429126]; PRC1 (IntAct) [PMID 16429126]; PUS7 (IntAct) [PMID 16554755]; PWP1 (IntAct) [PMID 16429126]; RPF1 (IntAct/BioGRID) [PMID 11805826, 16429126]; RPF2 (IntAct/BioGRID) [PMID 11805826, 16429126, 21926967, 23788678, 28115637]; RPL13A (IntAct) [PMID 16429126].
NOP2 interacts with RPL18A (IntAct) [PMID 16429126]; RPL23A (IntAct) [PMID 16429126]; RPL27A (IntAct/BioGRID) [PMID 16429126]; RPL28 (IntAct) [PMID 16429126]; RPL3 (IntAct/BioGRID) [PMID 16429126]; RPL30 (IntAct) [PMID 16429126]; RPL35A (IntAct) [PMID 16429126]; RPL38 (IntAct) [PMID 16429126]; RPL5 (IntAct/BioGRID) [PMID 16429126]; RPL7A (IntAct) [PMID 16429126]; RRP1 (IntAct/BioGRID) [PMID 11805826, 11805837, 15100437, 16429126]; RRP12 (IntAct) [PMID 16429126]; RRS1 (IntAct/BioGRID) [PMID 16554755]; SEN1 (IntAct) [PMID 18342605]; SSA1 (IntAct) [PMID 19536198]; SSA2 (IntAct) [PMID 19536198]; TAF1 (BioGRID) [PMID 22875988]; TOM1 (BioGRID) [PMID 27552055]; TYW1 (IntAct) [PMID 16429126]; URB1 (IntAct/BioGRID) [PMID 11805826, 15226434, 16429126]; URB2 (IntAct) [PMID 16429126]; UTP20 (IntAct) [PMID 16429126].